Set: Monkeypox virus Zaire-96-I-16 E9R (gene: E9R)
Species: Homo sapiens
Database: Enrichr library Virus-Host PPI P-HIPSTer 2020
Set type: human proteins that interact, or are predicted to interact, with a virus or viral protein
Resource: http://phipster.org/

Genes (19):
FN1, SRC, ATM, SUMO2, YWHAB, SUMO1, SQSTM1, YWHAG, BRCA1, SFN, YWHAQ, STAT3, YWHAE, GRB2, CSNK2A1, YWHAH, STAT1, YWHAZ, UBC
